GO term: transforming growth factor beta binding
Species: Xenopus tropicalis
Database: Gene Ontology annotations
Description: Binding to TGF-beta, transforming growth factor beta, a multifunctional peptide that controls proliferation, differentiation and other functions in many cell types.
Identifier: GO:0050431
Synonyms: TGF-beta binding; TGFbeta binding
Parent terms: is a growth factor binding; is a cytokine binding
Aspect: molecular function
Evidence codes: IBA biological aspect of ancestor

Genes annotated directly (1):
- tgfbr3 (transforming growth factor beta receptor III): contributes to, IBA

Genes annotated directly: enables, IBA (6):
LOC100485348 ltbp4 tgfbr2 tgfbr2l wfikkn1 wfikkn2
